WEE2 (WEE2 oocyte meiosis inhibiting kinase)
Homo sapiens, KEA3, BioGRID 2021 library

Content: binding partners from BioGRID

Interacting proteins (1):
- MYC (MYC proto-oncogene, bHLH transcription factor)
